Factor: VRTN (vertebrae development associated)
Species: Homo sapiens
Database: GTRD 20.06
Method: at least one ChIP-seq meta-cluster of the factor in the promoter, -1000 to +100 bp from the transcription start site

Bound genes (27):
AC008735.1, APLP1, DAP-DT, ENSG00000230021, ENSG00000250519, ENSG00000263963, INTS14, LOC124904546, MIR4477A, MT-CYB, MT-ND6, MT-RNR1, MT-TE, MT-TF, MT-TT, MTCO3P12, MTIF2, MTND5P11, NPHS1, PGAM4P2, RNVU1-27, SLC24A1, SLC33A1, SLC4A1AP, SUPT7L,
ZNF646, ZNF668
